Organism: Candida dubliniensis CD36
Source: Gene Ontology annotations
Aspect: biological process
Evidence codes: IEA electronic annotation

Genes annotated directly (1):
- CPA1 (carbamoyl-phosphate synthase (glutamine-hydrolyzing)): acts upstream of or within, IEA

Further genes annotated to more specific terms (3):
GDH3, GLN1, GLT1

GO term: L-glutamine metabolic process
The chemical reactions and pathways involving glutamine, 2-amino-4-carbamoylbutanoic acid.
Identifier: GO:0006541
Synonyms: glutamine metabolism
Parent terms: is a proteinogenic amino acid metabolic process
Child terms with annotated genes: ammonia assimilation cycle (3)
